Disease: primary autosomal recessive microcephaly 24
Species: Drosophila melanogaster
Database: Alliance of Genome Resources disease annotations
Description: A primary autosomal recessive microcephaly that has material basis in homozygous mutation in the NUP37 gene on chromosome 12q23.
Identifier: DOID:0051035
Synonyms: MCPH24
Parent terms: is a autosomal recessive primary microcephaly
Evidence codes: IEA electronic annotation

Associated genes (1):
- Nup37 (Nucleoporin 37kD): implicated via orthology, IEA based on NUP37 (Hsa)
